# negative regulation of protein localization to chromosome, telomeric region (GO:1904815)

Organism: Homo sapiens
Source: miEAA, GO Annotations indirect mature

microRNAs (10):
- hsa-miR-484
- hsa-miR-548g-3p
- hsa-miR-548av-3p
- hsa-miR-4261
- hsa-miR-148b-3p
- hsa-miR-155-5p
- hsa-miR-181a-5p
- hsa-miR-875-3p
- hsa-miR-100-5p
- hsa-miR-615-3p
